ELP2 (Homo sapiens): relations recorded in MSigDB transcription factor motif sets

ELP2 has its expression controlled by ELK1; GABPA; GABPB2; PAX4; VSX1.